Organism: Homo sapiens
Source: Enrichr library Azimuth 2023
Set type: marker genes of a cell type
Resource: https://azimuth.hubmapconsortium.org/

Genes (9):
BEX1, C1QTNF4, CD34, CRHBP, CSF3R, NPDC1, NPR3, NPW, SMIM24

Gene set: Bone Marrow-L2-Lymphoid Primed Multipotent Progenitor
